# PD230898

Organism: Homo sapiens
Source: Probes & Drugs

Targets (8):
- ALDH1A1 (aldehyde dehydrogenase 1 family member A1): biochemical pActivity 4.55
- FFP: biochemical pActivity 4.3
- HPGD (15-hydroxyprostaglandin dehydrogenase): biochemical pActivity 4.95
- KMT2A (lysine methyltransferase 2A): biochemical pActivity 4.8
- LMNA (lamin A/C): biochemical pActivity 4.8
- MAPK1 (mitogen-activated protein kinase 1): biochemical pActivity 4.5
- NPSR1 (neuropeptide S receptor 1): biochemical pActivity 4.9
- TGR: biochemical pActivity 4.6
